# chemorepulsion involved in embryonic olfactory bulb interneuron precursor migration (GO:0021834)

Organism: Homo sapiens
Source: miEAA, GO Annotations indirect mature

microRNAs (61):
- hsa-miR-5193
- hsa-miR-4722-3p
- hsa-miR-7-5p
- hsa-miR-92a-2-5p
- hsa-miR-761
- hsa-miR-7157-3p
- hsa-miR-6792-3p
- hsa-miR-5008-3p
- hsa-miR-6727-3p
- hsa-miR-5787
- hsa-miR-4695-5p
- hsa-miR-6508-3p
- hsa-miR-4691-5p
- hsa-miR-3667-3p
- hsa-miR-1197
- hsa-miR-7152-5p
- hsa-miR-3690
- hsa-miR-660-3p
- hsa-miR-485-5p
- hsa-miR-218-5p
- hsa-miR-6783-3p
- hsa-miR-6737-3p
- hsa-miR-4505
- hsa-miR-1324
- hsa-miR-208a-5p
- hsa-miR-5004-5p
- hsa-miR-330-3p
- hsa-miR-3619-5p
- hsa-miR-4726-5p
- hsa-miR-218-2-3p
- hsa-miR-1343-3p
- hsa-miR-654-5p
- hsa-miR-4266
- hsa-miR-24-3p
- hsa-miR-1238-3p
- hsa-miR-214-3p
- hsa-miR-6734-3p
- hsa-miR-4640-5p
- hsa-miR-570-3p
- hsa-miR-3064-3p
- hsa-miR-208b-5p
- hsa-miR-421
- hsa-miR-6749-3p
- hsa-miR-541-3p
- hsa-miR-646
- hsa-miR-922
- hsa-miR-4511
- hsa-miR-4254
- hsa-miR-6769b-5p
- hsa-miR-1224-5p
- hsa-miR-141-5p
- hsa-miR-629-3p
- hsa-miR-3074-5p
- hsa-miR-6077
- hsa-miR-670-3p
- hsa-miR-6884-5p
- hsa-miR-4713-5p
- hsa-miR-4779
- hsa-miR-6769a-5p
- hsa-miR-4751
- hsa-miR-4291
